Organism: Homo sapiens
Source: miEAA, GO Annotations indirect mature

microRNAs (63):
hsa-miR-6808-5p, hsa-miR-6875-5p, hsa-miR-654-5p, hsa-miR-1229-3p, hsa-miR-6763-5p, hsa-miR-3151-5p, hsa-miR-939-5p, hsa-miR-4731-5p, hsa-miR-3175, hsa-miR-4700-5p, hsa-miR-1343-5p, hsa-miR-4489, hsa-miR-5001-5p, hsa-miR-6132, hsa-miR-92a-2-5p, hsa-miR-7845-5p, hsa-miR-9-3p, hsa-miR-320d, hsa-miR-4667-5p, hsa-miR-320a-3p, hsa-miR-8089, hsa-miR-608, hsa-miR-4761-3p, hsa-miR-4651, hsa-miR-6873-5p,
hsa-miR-1324, hsa-miR-4253, hsa-miR-605-3p, hsa-miR-6836-5p, hsa-miR-6782-5p, hsa-miR-4283, hsa-miR-3714, hsa-miR-1207-5p, hsa-miR-6862-5p, hsa-miR-6789-5p, hsa-miR-3150a-3p, hsa-miR-185-3p, hsa-miR-6893-5p, hsa-miR-4429, hsa-miR-3166, hsa-miR-124-3p, hsa-miR-320b, hsa-miR-5787, hsa-miR-940, hsa-miR-4505, hsa-miR-541-3p, hsa-miR-6766-5p, hsa-miR-4278, hsa-miR-6825-5p, hsa-miR-320c,
hsa-miR-762, hsa-miR-4456, hsa-miR-4492, hsa-miR-3126-5p, hsa-miR-6756-5p, hsa-miR-6769b-5p, hsa-miR-4468, hsa-miR-92b-3p, hsa-miR-4763-3p, hsa-miR-6824-5p, hsa-miR-4498, hsa-miR-6769a-5p, hsa-miR-17-5p

microRNA set: positive regulation of smooth muscle cell chemotaxis (GO:0071673)
